GO term: ubiquitin-like protein conjugating enzyme binding
Species: Drosophila melanogaster
Database: Gene Ontology annotations
Description: Binding to a ubiquitin-like protein conjugating enzyme such as ubiquitin conjugating enzyme.
Identifier: GO:0044390
Synonyms: E2 protein ligase binding; small protein conjugating enzyme binding
Parent terms: is a enzyme binding
Child terms with annotated genes: ubiquitin conjugating enzyme binding (17)
Aspect: molecular function
Evidence codes: IPI physical interaction

Genes annotated directly (1):
- Diap1 (Death-associated inhibitor of apoptosis 1): enables, IPI with UbcE2M PMID:21145488

Further genes annotated to more specific terms (16):
- Aos1 (Activator of SUMO 1)
- ari-1 (ariadne 1)
- ari-2 (ariadne 2)
- ben (bendless)
- CG12362 (uncharacterized protein)
- CG2681 (uncharacterized protein)
- CG33144 (uncharacterized protein)
- CG3356 (uncharacterized protein)
- nopo (no poles)
- p53 (p53)
- park (parkin)
- Rpn10 (Regulatory particle non-ATPase 10)
- rpr (reaper)
- sina (seven in absentia)
- sinah (sina homologue)
- Uev1A (Ubiquitin-conjugating enzyme variant 1A)
